# ICD10:M13

Organism: Homo sapiens
Source: DISEASES (Jensen lab), knowledge channel; confidence from 1 to 5

Genes annotated directly (5):
- SAA2 (serum amyloid A2): confidence 4, AmyCo
- SAA1 (serum amyloid A1): confidence 4, AmyCo
- PRPS1 (phosphoribosyl pyrophosphate synthetase 1): confidence 4, UniProtKB-KW
- HPRT1 (hypoxanthine phosphoribosyltransferase 1): confidence 4, UniProtKB-KW
- TTR (transthyretin): confidence 3, AmyCo

Genes annotated directly: confidence 5, MedlinePlus (43):
ABCG2, ALDH1A2, ANKRD55, ASTN2, CARD14, CCN6, CD247, COL11A1, CTLA4, DOT1L, FAS, GDF5, HLA-A, HLA-B, HLA-C, HLA-DPB1, HLA-DQA1, HLA-DQB1, HLA-DRB1, HLA-G, IL12B, IL13, IL23R, IL2RA, IL2RB,
IL6, LACC1, MCF2L, MIF, NCOA3, PTPN2, PTPN22, RUNX1, SLC11A1, SLC2A9, STAT4, TNF, TNFAIP3, TRAF1, TRAF3IP2, TYK2, UBE2L3, ZFP36L1
